Set: PMC6491485-41467 2019 9913 MOESM4 ESM.xlsx-DEGs Figure 2C D-Comparison LPS-BAL CD14 CD16 MP Vs HC Blood Classical Monocytes IRF6
Species: Homo sapiens
Database: Enrichr library Rummagene transcription factors
Study: PMC6491485
Set type: gene sets mined from supplementary tables of open-access papers
Resource: https://rummagene.com/

Genes (91):
- SOCS3 (suppressor of cytokine signaling 3)
- CISH (cytokine inducible SH2 containing protein)
- CX3CR1 (C-X3-C motif chemokine receptor 1)
- SKI (SKI proto-oncogene)
- CCL3 (C-C motif chemokine ligand 3)
- SIGIRR (single Ig and TIR domain containing)
- CCL3L3 (C-C motif chemokine ligand 3 like 3)
- GBP5 (guanylate binding protein 5)
- TNFRSF4 (TNF receptor superfamily member 4)
- CCL4L2 (C-C motif chemokine ligand 4 like 2)
- CD82 (CD82 molecule)
- ITGAE (integrin subunit alpha E)
- GBP3 (guanylate binding protein 3)
- CCR5 (C-C motif chemokine receptor 5)
- GPR183 (G protein-coupled receptor 183)
- MAP4K1 (mitogen-activated protein kinase kinase kinase kinase 1)
- NT5E (5'-nucleotidase ecto)
- PRDM1 (PR/SET domain 1)
- CXCR2 (C-X-C motif chemokine receptor 2)
- CD274 (CD274 molecule)
- IL7R (interleukin 7 receptor)
- CCL2 (C-C motif chemokine ligand 2)
- PLAUR (plasminogen activator, urokinase receptor)
- BATF3 (basic leucine zipper ATF-like transcription factor 3)
- CCL3L1 (C-C motif chemokine ligand 3 like 1)
- SERPING1 (serpin family G member 1)
- CD36 (CD36 molecule (CD36 blood group))
- CD1D (CD1d molecule)
- BCL2 (BCL2 apoptosis regulator)
- TIRAP (TIR domain containing adaptor protein)
- CD83 (CD83 molecule)
- ENTPD1 (ectonucleoside triphosphate diphosphohydrolase 1)
- PDGFB (platelet derived growth factor subunit B)
- CXCL11 (C-X-C motif chemokine ligand 11)
- CEBPB (CCAAT enhancer binding protein beta)
- HFE (homeostatic iron regulator)
- IL1A (interleukin 1 alpha)
- IKZF1 (IKAROS family zinc finger 1)
- CCL5 (C-C motif chemokine ligand 5)
- IRAK2 (interleukin 1 receptor associated kinase 2)
- PPBP (pro-platelet basic protein)
- CCL4L1 (C-C motif chemokine ligand 4 like 1)
- LAMP3 (lysosome associated membrane protein 3)
- LITAF (lipopolysaccharide induced TNF factor)
- LAIR1 (leukocyte associated immunoglobulin like receptor 1)
- NFKBIA (NFKB inhibitor alpha)
- GBP2 (guanylate binding protein 2)
- CLEC5A (C-type lectin domain containing 5A)
- CD79B (CD79b molecule)
- CCL18 (C-C motif chemokine ligand 18)
- CCL15 (C-C motif chemokine ligand 15)
- LCP2 (lymphocyte cytosolic protein 2)
- GBP1 (guanylate binding protein 1)
- IFIT2 (interferon induced protein with tetratricopeptide repeats 2)
- CD81 (CD81 molecule)
- SRC (SRC proto-oncogene, non-receptor tyrosine kinase)
- IL1B (interleukin 1 beta)
- CCL4 (C-C motif chemokine ligand 4)
- EBI3 (Epstein-Barr virus induced 3)
- PLAU (plasminogen activator, urokinase)
- CCL23 (C-C motif chemokine ligand 23)
- CDKN1A (cyclin dependent kinase inhibitor 1A)
- TNFSF8 (TNF superfamily member 8)
- CD9 (CD9 molecule)
- CSF1 (colony stimulating factor 1)
- TNFAIP3 (TNF alpha induced protein 3)
- ICOSLG (inducible T cell costimulator ligand)
- LTB4R (leukotriene B4 receptor)
- IL11RA (interleukin 11 receptor subunit alpha)
- LAIR2 (leukocyte associated immunoglobulin like receptor 2)
- PPARG (peroxisome proliferator activated receptor gamma)
- MARCO (macrophage receptor with collagenous structure)
- CXCL9 (C-X-C motif chemokine ligand 9)
- CD80 (CD80 molecule)
- IL21R (interleukin 21 receptor)
- ADA (adenosine deaminase)
- CCRL2 (C-C motif chemokine receptor like 2)
- TNFAIP6 (TNF alpha induced protein 6)
- CD244 (CD244 molecule)
- CXCL10 (C-X-C motif chemokine ligand 10)
- ICAM1 (intercellular adhesion molecule 1)
- CD276 (CD276 molecule)
- TRAF1 (TNF receptor associated factor 1)
- CXCR4 (C-X-C motif chemokine receptor 4)
- MRC1 (mannose receptor C-type 1)
- TNFSF15 (TNF superfamily member 15)
- STAT4 (signal transducer and activator of transcription 4)
- IL1RN (interleukin 1 receptor antagonist)
- CCL7 (C-C motif chemokine ligand 7)
- CD22 (CD22 molecule)
- MSR1 (macrophage scavenger receptor 1)
